Transcription factor: HOXA2 (homeobox A2)
Species: Homo sapiens
Database: ChEA3 tissue library, brain
Content: genes co-expressed with the factor in samples of this tissue

Co-expressed genes (300):
CTB-63M22.1, RPLP0P2, RPL36, RPS13, RPL22, RPL11, RPL13, AC016739.2, ZNF90, NACA, RPL12, RPL17, RPS21, RPL10A, RP11-621K7.1, RPS16, AC006386.1, AC012005.1, RPL6, RPL38, IGDCC3, RPS23, RPL24, RPL17-C18orf32, RP11-36C20.1,
RANBP1, AC010970.2, NACA4P, RP11-452G18.2, RPS17, RPL32, RPL37A, RPS2, RPL35, RP11-864N7.2, RPS12, RPL35A, RPS25, RPS20, FAM110A, RPL13A, SNRPF, BTF3, AC090498.1, H3-3A, RPL28, HOXB2, RPL7A, AC018738.2, RPL23,
RPL27, RPLP2, EEF1B2, HNRNPM, RP11-476J6.1, PCBP2, ANP32B, RPS26, RANP9, RP1-107N3.2, RPL31, RPS6, RP11-314A20.1, RPL37, DEFA9P, HES5, OR9K2, ANKRD19P, RP11-338I24.1, RPS8, ARL2BPP5, RPSA, SNRPGP16, OR10U1P, BUB1P1,
OR56A7P, RP11-512N21.1, CHEK2P5, PRPS1P1, RP11-138A23.1, LCE3E, DEFB128, RP11-38O23.7, FCF1P9, AC017019.1, FAU, SLC2AXP1, MTND5P34, DEFB110, RP11-111E14.2, EEF1A1P40, ELOCP15, ELOCP8, RP11-369K17.2, RP11-960H2.1, CTD-2206N4.1, KRTAP4-2, RP1-93L7.4, RP11-536C10.21, RP11-290O12.1,
RP5-1014O16.9, MRPS6P4, RPL35AP12, KIR2DS5, RPL18, OR6C69P, TRAJ25, IGHV1-12, RP13-34L8.8, RP11-541H12.1, MTND3P20, RP11-366N18.5, RP11-221H10.1, IGLVV-66, USP9YP15, PRR20FP, AC015818.6, RP1-197O17.3, RP11-541G7.4, TAAR7P, TRAJ59, IGLJ6, HSFY7P, HSFY8P, RP11-485B17.3,
RP11-27G13.5, CT47A6, CTD-2331H12.9, ELOCP12, ELOCP6, IL6RP1, GU182353.5, GU182355.5, AC005042.1, AC006499.9, AC008622.1, AC010518.2, AC011380.1, AC012363.1, AC016734.1, AC022210.1, AC026449.1, AC055866.1, AC063956.1, AC063956.2, AC069499.1, AC073130.2, AC098784.1, AC104581.1, AC105009.1,
AL135842.1, AL138751.1, AL158839.1, AL162426.1, AL356135.1, AP001888.1, CH17-184J24.5, CR759815.1, CR847794.1, CT476828.15, CT476828.7, CT476828.8, GU182339.12, GU182339.6, GU182343.5, GU182347.12, GU182352.6, GU182354.3, GU182354.5, GU182358.3, IGHD1-1, IGHD1-14, IGHD1-20, IGHD1-26, IGHD1-7,
IGHD1OR15-1A, IGHD1OR15-1B, IGHD2-15, IGHD2-2, IGHD2-21, IGHD2-8, IGHD3-16, IGHD3-22, IGHD3-3, IGHD3-9, IGHD4-11, IGHD4-17, IGHD4-23, IGHD4-4, IGHD4OR15-4A, IGHD4OR15-4B, IGHD5-12, IGHD5-18, IGHD5-24, IGHD5-5, IGHD5OR15-5A, IGHD5OR15-5B, IGHD6-13, IGHD6-19, IGHD6-25,
IGHD6-6, IGHD7-27, IGHVIII-22-2, MICG, NMTRS-TGA3-1, RP1-66C13.2, RP11-145M9.2, RP11-157B13.10, RP11-324E6.8, RP11-467N20.8, RP4-655C5.7, RP6-166C19.18, RP6-166C19.23, TEX28P1, TEX28P2, TRBD1, TRDD1, TRDD2, TRDD3, USP9YP24, VN1R105P, WI2-1043J20.1, XXBAC-BCX105G6.11, ZNF736P12Y, IGHJ1P,
IGHD2OR15-2A, IGHD2OR15-2B, IGLV3-30, RP11-1437A8.2, GU182360.3, RP11-395E19.5, RP11-586K12.7, KRT18P53, AL049872.1, AC018902.1, TSPY18P, TSPY19P, RP11-564H18.1, CTD-2151L9.2, TSPY16P, MTND4LP12, AC007322.5, REXO1L9P, CH17-184J24.3, CH17-184J24.4, CH17-220P3.1, CH17-220P3.2, CH17-220P3.3, RP5-1021I20.7, RP11-453N3.7,
IGKV2-36, GS1-388B5.8, CTD-3216D2.4, RP11-413N13.1, MTND1P1, PLCE1P1, TRBJ2-1, RP11-468N14.3, RP11-651H2.1, RP11-552E4.4, MTND4LP21, TSPY21P, ELOCP35, RP11-1396O13.14, RP11-73B8.3, LL22NC03-48A11.14, RP11-434J24.3, IGHVII-67-1, IGLJ4, AC006445.1, RP11-163I18.2, RP6-166C19.17, RP6-166C19.20, AC009121.1, IGHVIII-26-1,
RP11-147B8.3, MTND2P3, IGHV3-65, IGHV1-14, IGHVIII-67-3, RP11-790L1.3, LL22NC03-102D1.16, ZYXP1, RP11-408E5.8, AC010518.3, RP11-373F14.1, RPL7AP13, AC078974.2, RP11-390C19.1, LCE3B, RP11-736K12.1, RP11-56L13.6, IGKV2-4, IGHJ2P, AC010655.1, RP11-443C10.3, IGHVII-65-1, IGLVVI-22-1, TRIM60P10Y, NPAP1P7
